F-box domain binding (GO:1990444)
Mus musculus, miEAA, GO Annotations indirect mature

microRNAs (4):
mmu-miR-22-3p, mmu-miR-30e-5p, mmu-miR-3966, mmu-miR-692
